negative regulation of Lewy body formation
Rattus norvegicus, Gene Ontology annotations

Any process that stops, prevents or reduces the frequency, rate or extent of Lewy body formation.

Identifier: GO:0140123
Parent terms: is a negative regulation of inclusion body assembly; is a regulation of Lewy body formation
Regulates: negatively regulates Lewy body formation
Aspect: biological process
Evidence codes: ISO sequence orthology; ISS sequence or structural similarity

Genes annotated directly (1):
- Ifnb1 (interferon beta 1): involved in, ISS; ISO
